protein-DNA complex assembly (GO:0065004)
Drosophila melanogaster, FlyEnrichr library GO Biological Process GeneRIF

Set type: genes linked to the term through PubMed papers that mention both

Genes (17):
asf1, Cdk7, Chro, dlp, east, Hira, His3.3A, hpo, Hsp70Aa, mle, Mms19, Mgtor, pont, rept, ssx, Strip, wac
